Relations of Homo sapiens B4GALNT4 in curated interaction databases, through Pathway Commons

B4GALNT4 interacts with ANTXR1 (IntAct/BioGRID) [PMID 28514442]; C1orf54 (BioGRID) [PMID 33961781]; CLEC12B (BioGRID) [PMID 33961781]; CSN1S1 (IntAct/BioGRID) [PMID 28514442]; DISC1 (IntAct) [PMID 31413325]; HTRA1 (IntAct) [PMID 21622153]; INSL5 (IntAct/BioGRID) [PMID 28514442]; LYZL2 (IntAct/BioGRID) [PMID 28514442]; PILRA (IntAct/BioGRID) [PMID 26186194, 28514442, 33961781]; TOP3B (BioGRID) [PMID 35748872].